# DOORS syndrome

Organism: Homo sapiens
Source: Orphanet rare diseases and associated genes

A rare multiple congenital anomalies-intellectual disability syndrome characterized by sensorineural hearing loss (deafness), onychodystrophy, osteodystrophy, mild to profound intellectual disability, and seizures.

Associated genes (2):
- ATP6V1B2 (ATPase H+ transporting V1 subunit B2): disease-causing germline mutation(s), PMID:32873933
- TBC1D24 (TBC1 domain family member 24): disease-causing germline mutation(s), PMID:24291220

Identifier: ORPHA:79500
Parent terms: is a Deafness-onychodystrophy syndrome
